Organism: Homo sapiens
Source: miEAA, miRPathDB Reactome mature

microRNAs (13):
- hsa-miR-429
- hsa-miR-543
- hsa-miR-7109-3p
- hsa-miR-433-3p
- hsa-miR-152-3p
- hsa-miR-548b-3p
- hsa-miR-4632-3p
- hsa-miR-365a-3p
- hsa-miR-27a-3p
- hsa-miR-140-5p
- hsa-miR-622
- hsa-miR-4643
- hsa-miR-6716-5p

microRNA set: SHC-mediated cascade:FGFR2
